NAC083 binding targets
Arabidopsis thaliana, Plant Cistrome DAP-seq (O'Malley et al. 2016)

Family: NAC
Product: NAC domain containing protein 83
GEO sample: GSM1925565
Assay: DAP-seq on PCR-amplified, unmethylated leaf genomic DNA
Peaks: 10050
Target rule: peak summit from 1,000 bp upstream to 200 bp downstream of the gene start

Genes with a peak near their start (3278):
2-Cys Prx B, 3BETAHSD/D1, 4CL1, 5-FCL, A/N-InvA, A7, AAC3, AACT1, AAE17, AAO3, AARE, AATP1, ABA1, ABA2, ABAP1, ABC4, ABCA3, ABCA6, ABCA7, ABCA8, ABCB17, ABCB3, ABCC10, ABCC13, ABCF3,
ABCG31, ABCG35, ABCG5, ABCI1, ABCI16, ABCI20, ABCI9, ABIL3, ACBP2, ACHT2, ACHT3, ACR8, ACR9, ACS8, ACT12, ADF5, ADK1, ADNT1, ADR1-L3, ADS4, AFO, AGC1.5, AGL103, AGL12, AGL51,
AGL83, AGL86, AGL91, AGO1, AGO3, AGO7, AGP12, AGP19, AGP23, AHL1, AIG1, AIP3, AIRP1, AIRP2, AKR4C8, AL2, AL7, ALD1, ALDH3H1, ALF5, ALG10, ALIS1, ALMT12, ALPHA DOX2, ALS3,
AMY1, ANAC087, ANNAT4, AO4, AOC4, AOX1B, AOX2, APA1, APC1, APC11, APG1, APK2A, APL, APO1, APP1, APTX, APX3, APX5, APY1, AR192, ARA12, ARA7, ARF1, ARF16, ARI10,
ARI12, ARI14, ARI16, ARI5, ARI9, ARO1, ARO4, ARP1, ARP2, ARP4A, ARPC3, ARR7, ARV1, ASD1, ASG3, ASG5, ASL1, ASML2, ASN3, ASP3, ASY3, AT1G01150, AT1G01170, AT1G01180, AT1G01305,
AT1G01350, AT1G01390, AT1G01400, AT1G01453, AT1G01471, AT1G01630, AT1G01890, AT1G02540, AT1G02550, AT1G02570, AT1G02670, AT1G02870, AT1G02965, AT1G03020, AT1G03022, AT1G03220, AT1G03510, AT1G03620, AT1G03670, AT1G03740, AT1G03960, AT1G03982, AT1G03990, AT1G04340, AT1G04380,
AT1G04501, AT1G04960, AT1G04970, AT1G04990, AT1G05205, AT1G05210, AT1G05270, AT1G05340, AT1G05510, AT1G05615, AT1G05990, AT1G06148, AT1G06923, AT1G07120, AT1G07190, AT1G07210, AT1G08040, AT1G08125, AT1G08340, AT1G08790, AT1G09176, AT1G09310, AT1G09400, AT1G09410, AT1G09575,
AT1G10050, AT1G10090, AT1G10095, AT1G10440, AT1G10610, AT1G10780, AT1G10790, AT1G10980, AT1G11100, AT1G11110, AT1G11240, AT1G11362, AT1G11480, AT1G11510, AT1G11520, AT1G11572, AT1G11630, AT1G11640, AT1G11684, AT1G11850, AT1G11860, AT1G11915, AT1G11970, AT1G12211, AT1G12320,
AT1G12510, AT1G12850, AT1G12855, AT1G12960, AT1G13160, AT1G13200, AT1G13310, AT1G13640, AT1G13750, AT1G13755, AT1G13920, AT1G14130, AT1G14730, AT1G14755, AT1G14940, AT1G14970, AT1G15470, AT1G15590, AT1G15860, AT1G16100, AT1G16225, AT1G16560, AT1G16905, AT1G17160, AT1G17200,
AT1G17430, AT1G17615, AT1G17910, AT1G18265, AT1G18830, AT1G18850, AT1G18910, AT1G18960, AT1G19110, AT1G19310, AT1G19320, AT1G19390, AT1G19690, AT1G20100, AT1G20110, AT1G20120, AT1G20130, AT1G20132, AT1G20225, AT1G20240, AT1G20460, AT1G20520, AT1G20800, AT1G20820, AT1G20920,
AT1G21010, AT1G21140, AT1G21320, AT1G21323, AT1G21340, AT1G21350, AT1G21395, AT1G21475, AT1G21500, AT1G21528, AT1G21529, AT1G21580, AT1G21866, AT1G21975, AT1G21990, AT1G22065, AT1G22067, AT1G22570, AT1G22660, AT1G23040, AT1G23052, AT1G23149, AT1G23150, AT1G23240, AT1G23250,
AT1G23340, AT1G23350, AT1G23465, AT1G23510, AT1G23520, AT1G23530, AT1G23560, AT1G23810, AT1G23910, AT1G24062, AT1G24200, AT1G24210, AT1G24420, AT1G25300, AT1G25530, AT1G26200, AT1G26320, AT1G26380, AT1G26390, AT1G26400, AT1G26410, AT1G26420, AT1G26430, AT1G26450, AT1G26650,
AT1G26720, AT1G26797, AT1G26800, AT1G26916, AT1G26970, AT1G27000, AT1G27050, AT1G27260, AT1G27270, AT1G27470, AT1G27480, AT1G27595, AT1G27660, AT1G27690, AT1G27700, AT1G27900, AT1G27990, AT1G28000, AT1G28040, AT1G28281, AT1G28610, AT1G28650, AT1G28700, AT1G28860, AT1G28870,
AT1G28880, AT1G29020, AT1G29025, AT1G29100, AT1G29120, AT1G29200, AT1G29210, AT1G29240, AT1G29465, AT1G29520, AT1G29570, AT1G29640, AT1G29660, AT1G29760, AT1G29960, AT1G30130, AT1G30350, AT1G30680, AT1G30700, AT1G30730, AT1G30750, AT1G30830, AT1G30910, AT1G31130, AT1G31240,
AT1G31380, AT1G31390, AT1G31520, AT1G31550, AT1G31670, AT1G31720, AT1G31780, AT1G31950, AT1G31960, AT1G32140, AT1G32160, AT1G32190, AT1G32250, AT1G32470, AT1G32583, AT1G32860, AT1G32910, AT1G32920, AT1G33030, AT1G33102, AT1G33220, AT1G33530, AT1G33670, AT1G33710, AT1G33890,
AT1G33925, AT1G34050, AT1G34060, AT1G34070, AT1G34110, AT1G34340, AT1G34420, AT1G34490, AT1G34570, AT1G34575, AT1G34580, AT1G35330, AT1G35630, AT1G36070, AT1G36675, AT1G36925, AT1G41920, AT1G42980, AT1G43010, AT1G43600, AT1G43630, AT1G43666, AT1G44120, AT1G45238, AT1G45240,
AT1G46840, AT1G47280, AT1G47578, AT1G47610, AT1G47770, AT1G47800, AT1G48230, AT1G48390, AT1G48400, AT1G48510, AT1G48740, AT1G48953, AT1G48970, AT1G49110, AT1G49280, AT1G49390, AT1G49405, AT1G49560, AT1G49580, AT1G49800, AT1G49830, AT1G49832, AT1G49870, AT1G49900, AT1G49975,
AT1G50070, AT1G50100, AT1G50110, AT1G50120, AT1G50470, AT1G50575, AT1G50680, AT1G50690, AT1G50740, AT1G50870, AT1G50890, AT1G51035, AT1G51840, AT1G51970, AT1G52110, AT1G52430, AT1G52460, AT1G52470, AT1G52650, AT1G52770, AT1G52820, AT1G53010, AT1G53025, AT1G53180, AT1G53550,
AT1G53560, AT1G53625, AT1G53633, AT1G53640, AT1G53660, AT1G53705, AT1G53815, AT1G53820, AT1G53930, AT1G54200, AT1G54220, AT1G54230, AT1G55045, AT1G55090, AT1G55160, AT1G55210, AT1G55240, AT1G55690, AT1G55760, AT1G55805, AT1G55830, AT1G56045, AT1G56085, AT1G56145, AT1G56270,
AT1G56380, AT1G56400, AT1G56555, AT1G57550, AT1G57565, AT1G57770, AT1G57777, AT1G57780, AT1G58037, AT1G58120, AT1G58122, AT1G58170, AT1G58225, AT1G58230, AT1G58280, AT1G59453, AT1G59570, AT1G59630, AT1G59722, AT1G60380, AT1G60400, AT1G60505, AT1G60680, AT1G60750, AT1G60783,
AT1G61360, AT1G61400, AT1G61420, AT1G61440, AT1G61450, AT1G61470, AT1G61610, AT1G61688, AT1G61740, AT1G61880, AT1G61930, AT1G62070, AT1G62130, AT1G62170, AT1G62420, AT1G62520, AT1G62690, AT1G62760, AT1G62820, AT1G62978, AT1G62981, AT1G63010, AT1G63100, AT1G63300, AT1G63340,
AT1G63530, AT1G63535, AT1G63600, AT1G63950, AT1G64010, AT1G64020, AT1G64050, AT1G64107, AT1G64235, AT1G64320, AT1G64380, AT1G64563, AT1G64610, AT1G64620, AT1G64800, AT1G64920, AT1G65120, AT1G65130, AT1G65140, AT1G65150, AT1G65160, AT1G65170, AT1G65342, AT1G65570, AT1G65830,
AT1G66130, AT1G66180, AT1G66430, AT1G66660, AT1G66820, AT1G66830, AT1G66920, AT1G66940, AT1G67000, AT1G67020, AT1G67050, AT1G67238, AT1G67760, AT1G67855, AT1G67860, AT1G67870, AT1G67920, AT1G68400, AT1G68500, AT1G68526, AT1G68568, AT1G68730, AT1G68820, AT1G69480, AT1G69520,
AT1G69630, AT1G69860, AT1G69890, AT1G70030, AT1G70130, AT1G70420, AT1G70550, AT1G70630, AT1G70780, AT1G70782, AT1G71170, AT1G71530, AT1G71940, AT1G72180, AT1G72290, AT1G72350, AT1G72490, AT1G72500, AT1G72580, AT1G72590, AT1G72620, AT1G72800, AT1G73020, AT1G73040, AT1G73340,
AT1G73480, AT1G73602, AT1G73630, AT1G73750, AT1G73760, AT1G73770, AT1G73850, AT1G73875, AT1G73900, AT1G73980, AT1G74010, AT1G74360, AT1G74490, AT1G74610, AT1G74620, AT1G74820, AT1G74830, AT1G74870, AT1G74910, AT1G75090, AT1G75550, AT1G75580, AT1G75600, AT1G75960, AT1G76010,
AT1G76250, AT1G76370, AT1G76580, AT1G76590, AT1G76630, AT1G76770, AT1G76880, AT1G76892, AT1G77480, AT1G77730, AT1G77750, AT1G77770, AT1G77790, AT1G77932, AT1G78110, AT1G78280, AT1G78520, AT1G78720, AT1G78750, AT1G78820, AT1G78840, AT1G78940, AT1G78990, AT1G79150, AT1G79480,
AT1G79910, AT1G80150, AT1G80170, AT1G80230, AT1G80245, AT1G80320, AT1G80450, AT1G80580, AT1G80620, AT1G80720, AT1G80850, AT2G01023, AT2G01330, AT2G01560, AT2G01580, AT2G01920, AT2G02410, AT2G02570, AT2G02720, AT2G02970, AT2G03110, AT2G03250, AT2G03380, AT2G03580, AT2G03610,
AT2G03660, AT2G03850, AT2G04045, AT2G04046, AT2G04480, AT2G05320, AT2G05330, AT2G05360, AT2G05420, AT2G05600, AT2G05803, AT2G05812, AT2G06000, AT2G08986, AT2G10450, AT2G10560, AT2G11778, AT2G12475, AT2G12646, AT2G13290, AT2G13950, AT2G14000, AT2G14110, AT2G14500, AT2G14870,
AT2G14878, AT2G15128, AT2G15130, AT2G15220, AT2G15270, AT2G15300, AT2G15325, AT2G15345, AT2G15710, AT2G15730, AT2G15770, AT2G15880, AT2G15910, AT2G16270, AT2G16300, AT2G16405, AT2G16450, AT2G16460, AT2G16530, AT2G16710, AT2G16890, AT2G16990, AT2G17010, AT2G17710, AT2G17740,
AT2G17845, AT2G17920, AT2G18193, AT2G18200, AT2G18330, AT2G18340, AT2G18360, AT2G18370, AT2G18720, AT2G18721, AT2G18840, AT2G18860, AT2G18876, AT2G18917, AT2G18980, AT2G19380, AT2G19410, AT2G19920, AT2G20030, AT2G20100, AT2G20360, AT2G20500, AT2G20760, AT2G20805, AT2G20970,
AT2G21220, AT2G21230, AT2G21360, AT2G21380, AT2G21440, AT2G21510, AT2G21780, AT2G21920, AT2G21980, AT2G22270, AT2G22520, AT2G22530, AT2G22580, AT2G22650, AT2G22660, AT2G22955, AT2G23060, AT2G23270, AT2G23370, AT2G23400, AT2G23450, AT2G23690, AT2G23790, AT2G24255, AT2G24360,
AT2G24410, AT2G24420, AT2G24513, AT2G24550, AT2G25260, AT2G25330, AT2G25500, AT2G25510, AT2G25565, AT2G25670, AT2G25737, AT2G26100, AT2G26470, AT2G26610, AT2G26692, AT2G26800, AT2G27060, AT2G27505, AT2G27520, AT2G27670, AT2G27790, AT2G27950, AT2G28270, AT2G28600, AT2G28710,
AT2G28920, AT2G28970, AT2G29040, AT2G29263, AT2G29290, AT2G29300, AT2G29340, AT2G29360, AT2G29370, AT2G29620, AT2G29670, AT2G29780, AT2G29820, AT2G29870, AT2G29930, AT2G30220, AT2G30505, AT2G30650, AT2G30670, AT2G30942, AT2G31345, AT2G31390, AT2G31410, AT2G31550, AT2G31560,
AT2G31700, AT2G31990, AT2G32050, AT2G32070, AT2G32130, AT2G32320, AT2G32470, AT2G32520, AT2G32600, AT2G32710, AT2G32785, AT2G33051, AT2G33090, AT2G33280, AT2G33300, AT2G33710, AT2G33796, AT2G33855, AT2G34010, AT2G34030, AT2G34170, AT2G34320, AT2G34355, AT2G34380, AT2G34540,
AT2G34580, AT2G34590, AT2G34820, AT2G34890, AT2G35070, AT2G35215, AT2G35420, AT2G35430, AT2G35470, AT2G35480, AT2G35605, AT2G35730, AT2G36210, AT2G36430, AT2G36540, AT2G36770, AT2G37100, AT2G37150, AT2G37160, AT2G37540, AT2G37660, AT2G37670, AT2G37800, AT2G38100, AT2G38350,
AT2G38410, AT2G38420, AT2G38570, AT2G38580, AT2G38690, AT2G38790, AT2G38900, AT2G39020, AT2G39320, AT2G39410, AT2G39710, AT2G39790, AT2G39855, AT2G39920, AT2G40081, AT2G40130, AT2G40230, AT2G40316, AT2G40450, AT2G41150, AT2G41170, AT2G41178, AT2G41231, AT2G41415, AT2G41451,
AT2G41475, AT2G41480, AT2G41600, AT2G41950, AT2G42180, AT2G42190, AT2G42370, AT2G42450, AT2G42480, AT2G42485, AT2G42520, AT2G42670, AT2G42910, AT2G42920, AT2G42955, AT2G43018, AT2G43137, AT2G43138, AT2G43139, AT2G43141, AT2G43150, AT2G43180, AT2G43490, AT2G43610, AT2G43700,
AT2G43930, AT2G43960, AT2G44090, AT2G44360, AT2G44390, AT2G44400, AT2G44500, AT2G44760, AT2G44930, AT2G45023, AT2G45315, AT2G45406, AT2G45590, AT2G45620, AT2G45720, AT2G46170, AT2G46375, AT2G47560, AT2G47880, AT2G48080, AT3G01030, AT3G01190, AT3G01202, AT3G01313, AT3G01316,
AT3G01322, AT3G01324, AT3G01450, AT3G01513, AT3G01961, AT3G02100, AT3G02590, AT3G02650, AT3G02670, AT3G02840, AT3G02880, AT3G02910, AT3G03000, AT3G03040, AT3G03130, AT3G03140, AT3G03290, AT3G03405, AT3G03845, AT3G03847, AT3G03852, AT3G04150, AT3G04180, AT3G04181, AT3G04200,
AT3G04250, AT3G04330, AT3G04350, AT3G04640, AT3G04650, AT3G05060, AT3G05150, AT3G05160, AT3G05220, AT3G05300, AT3G05350, AT3G05470, AT3G05741, AT3G05858, AT3G05860, AT3G05905, AT3G05937, AT3G05990, AT3G06000, AT3G06035, AT3G06142, AT3G06220, AT3G06460, AT3G06640, AT3G06780,
AT3G06880, AT3G06890, AT3G07070, AT3G07115, AT3G07310, AT3G07570, AT3G07810, AT3G08490, AT3G08670, AT3G08740, AT3G09000, AT3G09162, AT3G09250, AT3G09320, AT3G09505, AT3G09510, AT3G09540, AT3G09570, AT3G09760, AT3G09850, AT3G09860, AT3G09870, AT3G09950, AT3G10015, AT3G10320,
AT3G10460, AT3G10580, AT3G10590, AT3G10595, AT3G10680, AT3G10750, AT3G10770, AT3G10780, AT3G10860, AT3G10986, AT3G11150, AT3G11250, AT3G11310, AT3G11350, AT3G11380, AT3G11385, AT3G11395, AT3G11415, AT3G11560, AT3G11600, AT3G11640, AT3G11770, AT3G11780, AT3G11800, AT3G12385,
AT3G12390, AT3G12420, AT3G12440, AT3G12540, AT3G12730, AT3G12835, AT3G12850, AT3G12860, AT3G13010, AT3G13500, AT3G13600, AT3G13672, AT3G13930, AT3G14200, AT3G14360, AT3G14470, AT3G14595, AT3G14855, AT3G15040, AT3G15055, AT3G15290, AT3G15534, AT3G15700, AT3G15770, AT3G15830,
AT3G15960, AT3G16175, AT3G16220, AT3G16350, AT3G16510, AT3G16680, AT3G16780, AT3G16850, AT3G16851, AT3G16895, AT3G16900, AT3G16990, AT3G17152, AT3G17530, AT3G18170, AT3G18450, AT3G18460, AT3G18670, AT3G18680, AT3G18815, AT3G18840, AT3G19085, AT3G19230, AT3G19235, AT3G19240,
AT3G19500, AT3G19508, AT3G19530, AT3G19615, AT3G19620, AT3G19680, AT3G19790, AT3G19900, AT3G19940, AT3G20160, AT3G20200, AT3G20220, AT3G20280, AT3G20340, AT3G20680, AT3G20710, AT3G20720, AT3G20850, AT3G20978, AT3G21120, AT3G21295, AT3G21310, AT3G21338, AT3G21570, AT3G21590,
AT3G21610, AT3G21680, AT3G21781, AT3G21790, AT3G22121, AT3G22270, AT3G22345, AT3G22440, AT3G23060, AT3G23245, AT3G23350, AT3G23760, AT3G23770, AT3G24200, AT3G24250, AT3G24260, AT3G24420, AT3G24450, AT3G24535, AT3G24542, AT3G24710, AT3G25120, AT3G25130, AT3G25260, AT3G25470,
AT3G25545, AT3G25550, AT3G25570, AT3G25572, AT3G25573, AT3G25590, AT3G25597, AT3G25600, AT3G25960, AT3G26460, AT3G26490, AT3G26580, AT3G26610, AT3G26880, AT3G26910, AT3G27090, AT3G27110, AT3G27416, AT3G27420, AT3G27680, AT3G27860, AT3G28270, AT3G28500, AT3G28510, AT3G28570,
AT3G28610, AT3G28780, AT3G28950, AT3G29300, AT3G29340, AT3G29970, AT3G30705, AT3G32040, AT3G41761, AT3G42148, AT3G42150, AT3G42770, AT3G43180, AT3G43220, AT3G43250, AT3G43623, AT3G43750, AT3G43910, AT3G43940, AT3G43950, AT3G44006, AT3G44400, AT3G44755, AT3G44780, AT3G44783,
AT3G44970, AT3G45040, AT3G45210, AT3G45260, AT3G45310, AT3G45320, AT3G45330, AT3G45390, AT3G45530, AT3G45620, AT3G45730, AT3G45760, AT3G46050, AT3G46210, AT3G46220, AT3G46420, AT3G46500, AT3G46668, AT3G46690, AT3G46720, AT3G46770, AT3G46800, AT3G46890, AT3G47010, AT3G47180,
AT3G47400, AT3G47660, AT3G47800, AT3G48020, AT3G48180, AT3G48210, AT3G48450, AT3G48790, AT3G48940, AT3G49051, AT3G49055, AT3G49115, AT3G49300, AT3G49305, AT3G49551, AT3G49725, AT3G50030, AT3G50290, AT3G50400, AT3G50430, AT3G50640, AT3G50674, AT3G50910, AT3G50990, AT3G51090,
AT3G51265, AT3G51270, AT3G51320, AT3G51325, AT3G51360, AT3G51632, AT3G51660, AT3G51670, AT3G51730, AT3G51750, AT3G51980, AT3G51990, AT3G52260, AT3G52285, AT3G52302, AT3G52320, AT3G52330, AT3G52345, AT3G52350, AT3G52700, AT3G52920, AT3G53040, AT3G53190, AT3G53270, AT3G53320,
AT3G53365, AT3G53400, AT3G53402, AT3G53490, AT3G53550, AT3G53820, AT3G53860, AT3G53930, AT3G53940, AT3G53990, AT3G54000, AT3G54060, AT3G54130, AT3G54290, AT3G54400, AT3G54410, AT3G55190, AT3G55590, AT3G55890, AT3G56050, AT3G56230, AT3G56250, AT3G56350, AT3G56360, AT3G56410,
AT3G56510, AT3G56930, AT3G57340, AT3G57540, AT3G57570, AT3G57680, AT3G57710, AT3G57720, AT3G57785, AT3G57790, AT3G57850, AT3G57950, AT3G58020, AT3G58030, AT3G58210, AT3G58220, AT3G58250, AT3G58270, AT3G58280, AT3G58340, AT3G58410, AT3G58440, AT3G58450, AT3G58820, AT3G58877,
AT3G59080, AT3G59110, AT3G59170, AT3G59240, AT3G59270, AT3G59710, AT3G59765, AT3G59840, AT3G59940, AT3G60075, AT3G60090, AT3G60110, AT3G60340, AT3G60410, AT3G60560, AT3G60670, AT3G60680, AT3G60760, AT3G60910, AT3G61035, AT3G61290, AT3G61300, AT3G61310, AT3G61320, AT3G61389,
AT3G61715, AT3G61720, AT3G61930, AT3G62040, AT3G62050, AT3G62097, AT3G62190, AT3G62590, AT3G62620, AT3G62730, AT3G62840, AT3G63003, AT3G63006, AT3G63290, AT3G63360, AT3G63380, AT3G63445, AT4G00090, AT4G00200, AT4G00560, AT4G00600, AT4G00780, AT4G00893, AT4G00895, AT4G01230,
AT4G01460, AT4G01535, AT4G01610, AT4G01640, AT4G01760, AT4G01810, AT4G01895, AT4G01935, AT4G01985, AT4G02190, AT4G02230, AT4G02360, AT4G02870, AT4G03200, AT4G03285, AT4G03290, AT4G03370, AT4G03600, AT4G03610, AT4G03620, AT4G03965, AT4G04090, AT4G04404, AT4G04601, AT4G04690,
AT4G04750, AT4G04957, AT4G04972, AT4G04980, AT4G05240, AT4G05260, AT4G05265, AT4G05270, AT4G05310, AT4G05380, AT4G05430, AT4G05470, AT4G05494, AT4G05497, AT4G05540, AT4G07524, AT4G07670, AT4G08160, AT4G08230, AT4G08280, AT4G08351, AT4G08360, AT4G08450, AT4G08520, AT4G08730,
AT4G08740, AT4G09070, AT4G09100, AT4G09120, AT4G09130, AT4G09300, AT4G09440, AT4G09940, AT4G09970, AT4G10010, AT4G10290, AT4G10360, AT4G10370, AT4G10400, AT4G10420, AT4G10450, AT4G10507, AT4G10596, AT4G10820, AT4G10860, AT4G10870, AT4G10955, AT4G11170, AT4G11175, AT4G11393,
AT4G11560, AT4G11570, AT4G11610, AT4G11680, AT4G11690, AT4G11700, AT4G11860, AT4G11910, AT4G11970, AT4G12050, AT4G12065, AT4G12100, AT4G12170, AT4G12190, AT4G12382, AT4G12735, AT4G12950, AT4G13110, AT4G13500, AT4G13530, AT4G13630, AT4G13840, AT4G14100, AT4G14530, AT4G14615,
AT4G14780, AT4G14815, AT4G14970, AT4G14990, AT4G15040, AT4G15150, AT4G15240, AT4G15810, AT4G15820, AT4G15955, AT4G16030, AT4G16050, AT4G16146, AT4G16180, AT4G16190, AT4G16230, AT4G16235, AT4G16355, AT4G16563, AT4G16610, AT4G16720, AT4G16745, AT4G16830, AT4G16930, AT4G17020,
AT4G17210, AT4G17260, AT4G17270, AT4G17565, AT4G17585, AT4G17650, AT4G17700, AT4G17713, AT4G17940, AT4G17990, AT4G18080, AT4G18100, AT4G18180, AT4G18920, AT4G19095, AT4G19130, AT4G19150, AT4G19180, AT4G19360, AT4G19370, AT4G19570, AT4G19580, AT4G19720, AT4G19770, AT4G19800,
AT4G19820, AT4G20000, AT4G20100, AT4G20250, AT4G20690, AT4G20700, AT4G21250, AT4G21260, AT4G21300, AT4G21445, AT4G21926, AT4G22240, AT4G22250, AT4G22265, AT4G22305, AT4G22310, AT4G22592, AT4G22610, AT4G22640, AT4G22754, AT4G23330, AT4G23360, AT4G23510, AT4G23580, AT4G23900,
AT4G24070, AT4G24170, AT4G24290, AT4G24350, AT4G24440, AT4G25390, AT4G25435, AT4G25800, AT4G25845, AT4G25920, AT4G26095, AT4G26370, AT4G26375, AT4G26380, AT4G26582, AT4G26790, AT4G26830, AT4G27395, AT4G27875, AT4G27880, AT4G27900, AT4G28030, AT4G28200, AT4G28330, AT4G28370,
AT4G28380, AT4G28430, AT4G28460, AT4G28790, AT4G29030, AT4G29103, AT4G29120, AT4G29240, AT4G29310, AT4G29450, AT4G29560, AT4G29570, AT4G29580, AT4G29620, AT4G29650, AT4G29905, AT4G29970, AT4G30030, AT4G30050, AT4G30150, AT4G30240, AT4G30260, AT4G30310, AT4G30350, AT4G30540,
AT4G30650, AT4G30662, AT4G30790, AT4G30872, AT4G31070, AT4G31170, AT4G31240, AT4G31248, AT4G31330, AT4G31460, AT4G31520, AT4G31530, AT4G31620, AT4G31660, AT4G31960, AT4G32020, AT4G32080, AT4G32440, AT4G32560, AT4G32785, AT4G32790, AT4G32924, AT4G32930, AT4G32960, AT4G33150,
AT4G33840, AT4G33860, AT4G33980, AT4G34170, AT4G34220, AT4G34330, AT4G34360, AT4G34380, AT4G34560, AT4G34730, AT4G34930, AT4G34950, AT4G35025, AT4G35030, AT4G35589, AT4G35670, AT4G35850, AT4G35985, AT4G36052, AT4G36120, AT4G36130, AT4G36268, AT4G36420, AT4G36610, AT4G36700,
AT4G36790, AT4G36970, AT4G37170, AT4G37175, AT4G37295, AT4G37380, AT4G37409, AT4G37420, AT4G37510, AT4G37710, AT4G37810, AT4G37820, AT4G38250, AT4G38552, AT4G38560, AT4G38825, AT4G38870, AT4G38900, AT4G39020, AT4G39290, AT4G39300, AT4G39345, AT4G39530, AT4G39670, AT4G39840,
AT4G39955, AT4G40011, AT4G40065, AT4G40070, AT5G01030, AT5G01070, AT5G01120, AT5G01150, AT5G01215, AT5G01320, AT5G01734, AT5G01740, AT5G01890, AT5G02000, AT5G02090, AT5G02170, AT5G02180, AT5G02420, AT5G02460, AT5G02570, AT5G02940, AT5G02950, AT5G02960, AT5G02970, AT5G03180,
AT5G03310, AT5G03350, AT5G03360, AT5G03450, AT5G03452, AT5G03480, AT5G03490, AT5G03510, AT5G03580, AT5G03590, AT5G03820, AT5G03830, AT5G03870, AT5G03944, AT5G04000, AT5G04030, AT5G04080, AT5G04250, AT5G04267, AT5G04350, AT5G04386, AT5G04760, AT5G04980, AT5G05050, AT5G05140,
AT5G05220, AT5G05250, AT5G05750, AT5G05880, AT5G05900, AT5G05910, AT5G06010, AT5G06120, AT5G06180, AT5G06280, AT5G06700, AT5G07090, AT5G07135, AT5G07600, AT5G07610, AT5G07820, AT5G07910, AT5G08250, AT5G09340, AT5G09430, AT5G09560, AT5G09770, AT5G09850, AT5G10210, AT5G10570,
AT5G10620, AT5G10650, AT5G10660, AT5G11470, AT5G11620, AT5G11660, AT5G11820, AT5G11830, AT5G11990, AT5G12010, AT5G12050, AT5G13380, AT5G13520, AT5G13760, AT5G13880, AT5G14011, AT5G14260, AT5G14330, AT5G14602, AT5G14690, AT5G14700, AT5G14730, AT5G14850, AT5G14860, AT5G14890,
AT5G14940, AT5G14980, AT5G14990, AT5G15050, AT5G15110, AT5G15190, AT5G15220, AT5G15570, AT5G16140, AT5G16285, AT5G16286, AT5G16360, AT5G16420, AT5G16453, AT5G16920, AT5G17080, AT5G17090, AT5G17250, AT5G17262, AT5G17280, AT5G17350, AT5G17650, AT5G17700, AT5G17847, AT5G17850,
AT5G17980, AT5G18015, AT5G18030, AT5G18090, AT5G18160, AT5G18420, AT5G18490, AT5G18640, AT5G18661, AT5G18755, AT5G18780, AT5G18850, AT5G18910, AT5G18920, AT5G18970, AT5G19150, AT5G19860, AT5G19870, AT5G20110, AT5G20225, AT5G20640, AT5G20885, AT5G22040, AT5G22160, AT5G22190,
AT5G22210, AT5G22270, AT5G22440, AT5G22545, AT5G22660, AT5G22788, AT5G22850, AT5G23170, AT5G23340, AT5G23520, AT5G23710, AT5G23970, AT5G24000, AT5G24010, AT5G24040, AT5G24080, AT5G24390, AT5G24570, AT5G24680, AT5G24870, AT5G24879, AT5G24880, AT5G24940, AT5G25050, AT5G25102,
AT5G25320, AT5G25340, AT5G25420, AT5G25430, AT5G25470, AT5G25475, AT5G25520, AT5G25550, AT5G25560, AT5G25840, AT5G25930, AT5G26080, AT5G26100, AT5G26114, AT5G26130, AT5G26250, AT5G26300, AT5G26810, AT5G27220, AT5G27550, AT5G27560, AT5G27920, AT5G27945, AT5G27980, AT5G28237,
AT5G28320, AT5G28823, AT5G31412, AT5G33370, AT5G33421, AT5G35050, AT5G35160, AT5G35450, AT5G35610, AT5G35631, AT5G35640, AT5G35660, AT5G35950, AT5G36002, AT5G36260, AT5G37050, AT5G37130, AT5G37140, AT5G37160, AT5G37220, AT5G37320, AT5G37540, AT5G38000, AT5G38210, AT5G38250,
AT5G38270, AT5G38314, AT5G38386, AT5G38390, AT5G38490, AT5G38600, AT5G38610, AT5G38700, AT5G38850, AT5G38940, AT5G39390, AT5G39480, AT5G39520, AT5G39940, AT5G40040, AT5G40180, AT5G40450, AT5G40690, AT5G40720, AT5G41170, AT5G41250, AT5G41300, AT5G41590, AT5G41614, AT5G41740,
AT5G41765, AT5G41950, AT5G42010, AT5G42050, AT5G42053, AT5G42060, AT5G42203, AT5G42410, AT5G42490, AT5G42655, AT5G42850, AT5G42895, AT5G42940, AT5G43400, AT5G43450, AT5G43455, AT5G43460, AT5G43520, AT5G43560, AT5G43590, AT5G43830, AT5G44345, AT5G44375, AT5G44390, AT5G44550,
AT5G44562, AT5G44630, AT5G44910, AT5G44960, AT5G44990, AT5G45200, AT5G45350, AT5G45573, AT5G45630, AT5G45990, AT5G46010, AT5G46060, AT5G46105, AT5G46460, AT5G46490, AT5G46510, AT5G46530, AT5G46640, AT5G46680, AT5G47306, AT5G47440, AT5G47590, AT5G48205, AT5G48210, AT5G48480,
AT5G48510, AT5G48690, AT5G48710, AT5G49280, AT5G49334, AT5G49350, AT5G49600, AT5G49640, AT5G49690, AT5G49850, AT5G49900, AT5G50130, AT5G50230, AT5G50500, AT5G50890, AT5G51110, AT5G51260, AT5G51470, AT5G51500, AT5G51795, AT5G52270, AT5G52330, AT5G52390, AT5G52420, AT5G52480,
AT5G52490, AT5G52780, AT5G52990, AT5G53230, AT5G53340, AT5G53380, AT5G53440, AT5G53490, AT5G53592, AT5G53635, AT5G53640, AT5G53650, AT5G53700, AT5G53770, AT5G53920, AT5G53960, AT5G54010, AT5G54040, AT5G54130, AT5G54165, AT5G54375, AT5G54410, AT5G54420, AT5G54460, AT5G54820,
AT5G54865, AT5G54870, AT5G54930, AT5G55055, AT5G55060, AT5G55100, AT5G55110, AT5G55210, AT5G55220, AT5G55350, AT5G55450, AT5G55460, AT5G55660, AT5G55840, AT5G56060, AT5G56160, AT5G56520, AT5G56530, AT5G56980, AT5G57060, AT5G57080, AT5G57345, AT5G57510, AT5G57580, AT5G57610,
AT5G57730, AT5G57820, AT5G57860, AT5G57887, AT5G57960, AT5G57970, AT5G58000, AT5G58412, AT5G59050, AT5G59055, AT5G59390, AT5G59540, AT5G59960, AT5G60060, AT5G60070, AT5G60080, AT5G60350, AT5G60370, AT5G60520, AT5G60650, AT5G60710, AT5G60730, AT5G60805, AT5G61090, AT5G61180,
AT5G61340, AT5G61510, AT5G61890, AT5G62300, AT5G62510, AT5G62800, AT5G63170, AT5G63225, AT5G63690, AT5G64110, AT5G64190, AT5G64230, AT5G64500, AT5G64640, AT5G64780, AT5G64855, AT5G64970, AT5G65130, AT5G65205, AT5G65207, AT5G65240, AT5G65305, AT5G65533, AT5G65535, AT5G65540,
AT5G66070, AT5G66080, AT5G66270, AT5G66790, AT5G66840, AT5G66900, AT5G67140, AT5G67200, AT5G67220, AT5G67385, AT5G67410, AT5G67540, AT5G67640, ATAN11, ATAUX2-11, ATBCAT-5, ATBETAFRUCT4, ATBRXL2, ATE2, ATG13, ATG18B, ATG6, ATG8E, ATHB13, ATL1F,
ATL4H, ATL63, ATL9, ATLIG4, ATMND1, AtMT4a, ATMYC1, AtS40-3, AtSec20, ATSRL1, ATTPPA, ATTPS6, ATUBC2-1, B73, BAC2, BAG2, BAG7, BAM1, BAM4, BAM6, BAP2, BAS, BBX10, BBX9, BCAT-2,
BCB, BCS1, BDG1, BEH1, BG1, BG3, BGAL12, BGAL15, BGAL17, BGAL4, BGLU1, BGLU10, BGLU46, BHLH100, BHLH101, bHLH121, BIK1, BIO1, BIP3, BIR6, BLH11, BLH3, BLH8, BLT, BOP1,
BOR4, BOR5, BPC1, BPS3, BRCC36A, BRH1, BRL3, BRX, BRXL1, BSK8, BT1, BUB3.1, BUB3.2, BZIP49, bZIP68, bZIP75, C/VIF1, CA2, CAC2, CAF1, CAF2, CAL, CAM3, CAO, CAT3,
CAT7, CB5-C, CBF4, CBL5, CBL7, CBSX3, CCD8, CCH, CCL, CDC25, CDEF1, CDG1, CDKB2;1, CDKC;1, CDL1, CDR1, CEL5, CEN2, CEP1, CEP2, CER7, CGL1, CGR3, CHI, ChiC,
CHLM, chr31, CHUP1, CHX14, CHX6A, CID12, CID13, CID6, CIPK13, CIPK17, CIPK19, CKB3, ckl12, CKL13, CKL6, CKS, CLE10, CLE12, CLE16, CLE18, CLE26, CLE9, CLF, CLL1, CLO4,
CLPC1, CLPR4, CLPX, CML41, CML42, CNGC15, CNGC16, COBL10, COPT3, cpHsc70-1, cpHsc70-2, CPK14, CPK15, CPK16, CPK20, CPK22, CPK25, CPK29, CPK5, CPNIFS, CPT, cPT5, cPT9, CPUORF47, CRCK2,
CRD1, CRF6, CRF8, CRK12, CRK13, CRK14, CRK16, CRK18, CRK19, CRK26, CRK30, CRK31, CRK36, CRK7, CRK8, CRR3, CRR41, CRT1b, CRY2, CSI1, CSLB01, CSLB02, CSLB03, CSLG1, CUE1,
CVL1, CW14, CXIP4, CYC1BAT, CYCA3;3, CYCD1;1, CYCD7;1, cycp3;1, CYCP4;3, CYP702A3, CYP704A1, CYP704B1, CYP706A3, CYP706A7, CYP710A1, CYP710A3, CYP711A1, CYP714A1, CYP718, CYP71A25, CYP71B2, CYP71B3, CYP71B34, CYP71B38, CYP71B9,
CYP72A7, CYP76C2, CYP76C4, CYP76G1, CYP78A6, CYP86C1, CYP86C2, CYP86C3, CYP86C4, CYP89A2, CYP89A7, CYP94B3, CYP96A1, CYP96A14P, CYP96A15, CYP96A2, CYP96A5, DABB1, DAD2, DAN1, DAR7, DAZ2, DBE1, DBP1, DBR1,
DCL4, DEG13, DEG3, DELTA-OAT, DES-1-LIKE, DGAT3, DGK1, DGS1, DI21, DIN10, DIS1, DJ1A, DL1, DLAH, DOF4.7, DOGT1, DOX1, DPB, DPD1, DPE1, DREB2A, DRP4A, DRP4C, DRP5A, DRT112,
DSEL, DUO3, DYT1, E13L3, EB1B, EBS3, ECH2, EDA1, EDA12, EDA14, EDA24, EDA30, EDA36, EIF4A1, EIF4B2, EIF4G, eIFiso4G1, EIR1, ELF3, ELF4, ELP6, EMB1241, EMB1467, EMB1691, emb1967,
emb2170, EMB2217, EMB2271, emb2394, emb2731, emb2742, emb2746, EMB2758, EMB2766, EMB3006, EMB3119, EMF1, EML3, ENO1, ENODL18, ENODL20, ENODL3, ENODL4, EP1, EPR1, ERD1, ERD2B, ERD7, ERF110, ERF2,
ERL1, ERO1, ESL1, ESP, ESP1, ESP4, ETC1, EXO70C2, EXO70H1, EXO70H3, EXPA10, EXPA16, EXPB2, FAB1B, FACT, FAD6, FAP3, FBH1, FBW2, FH, FH3, Fh5, FHY1, FHY3, FIP2,
FLA10, FLA17, FLS5, FRS1, FTA, ftsh3, FUM2, FUT11, FY, G3Pp2, GAD5, GAE3, GAE5, GALK, GALS2, GAMMA-VPE, GAMT1, GASA2, GATA19, GATA2, GATA23, GATA9, GATL3, GAUT10, GAUT14,
GAUT2, GCL2, GCS1, GER1, GFAT, GGP3, GGPS2, GGT3, GH9A1, GH9B15, GH9B16, GH9B6, GIF2, GL2, GLB3, GLIP1, GLN1;4, GLP4, GLP7, GLR2.3, GLR3.4, GLTP1, GLX2-4, GLYI4, GMD1,
GME, GNA1, GOA, GolS4, GPAT1, GPAT2, GPAT5, GPX2, GRF3, GRF5, GRH1, GRP16, GRP19, GRP2B, GSL09, GSO1, GSTF12, GSTF4, GSTF5, GSTF7, GSTU12, GSTU14, GSTU18, GSTU7, GTE2,
GTE3, GUT15, HA4, HA8, HAC12, HAI1, HAK5, HAM2, HB-7, HB16, HB2, HCF173, HCT, HDA2, HDG7, HDR, HDS, HEMA2, HEMB1, hemf2, HEXO3, HGO, HIR2, HIS1-3, HK2,
HKT1, HLS1, HMA2, HMGB1, HO4, HOG1, HON4, HR4, HSFB4, HSL1, HTB9, HUB2, HYR1, IAA10, IAA18, IAA29, IAA31, IAA33, IAA34, IAA5, ICK1, ICK3, ICK6, IDA, IDH-IV,
IDH-V, IDL3, ILL5, ILR2, IMPA-9, IPT2, IPT5, IQD10, IQD13, IQD26, IQD3, Iqd4, IQD5, IRE, IRX14-L, ISA1, ISU1, ITPK1, IVD, JAL33, JAZ11, KCS19, KCS6, KCS7, KDTA,
KEG, KEU, KIS, KLCR1, KLCR3, KMS1, KNAT6, KNAT7, KPL, KT1, KUP9, LAC10, LAC17, LAG13, LAP3, LBD19, LBD41, LBD5, LBO1, LCR15, LCR2, LCR38, LCR43, LCR54, LCR58,
LCR60, LCR76, LCV2, LEA14, LEA3, LFY, LHCB2.3, LIN2, LINC4, LLG1, LOX1, LOX6, LPAT3, LPLAT2, LPPgamma, LpxD2, LRX1, LSF1, LSH4, LSMT-L, LTL1, LTP5, LUL4, LURP1, MAN1,
MAN7, MAP1B, MAP2B, MAP65-2, MAP65-8, MAP65-9, MAPKKK13, MBD9, MBF1A, MC5, MC9, MCCA, MCD1, MCM2, MCM5, MEB1, MEE13, MEE48, MEE66, MEE69, MEF18, MES10, MES7, MES8, MES9,
MGD1, MGL, MGP, MGT3, MHK, MIF3, MIOX2, MIOX4, MIR156h, MIR162a, MIR164a, MIR172c, MIR172d, MIR2111a, MIR393b, MIR395e, MIR395f, MIR399c, MIR400, MIR416, MIR780, MIR822, MIR834, MIR842, MIR846,
MIR851, MIR867, MKK8, ML3, MLO13, MMD1, MNS3, MO1, MOP10, MP, MPK1, MPK2, MPK20, MS2, MS5, MSL2, MSL9, MT1C, MTM1, MUM2, MYA2, MYB10, MYB105, MYB109, MYB115,
MYB117, MYB120, MYB16, MYB45, MYB46, MYB49, MYB76, MYB85, MYB87, MYB88, MYB97, NAC003, NAC006, NAC010, NAC023, NAC024, NAC041, NAC042, NAC046, NAC048, NAC052, NAC053, NAC058, NAC070, NAC073,
NAC074, NAC083, NAC090, NAC094, NAC3, NACA5, NAKR3, NAP1;4, NAP7, NAS2, NAT7, NCED5, NCRK, NDB2, NET2C, NF-YA2, NF-YB12, NF-YB3, NF-YB8, NFD4, NFD5, NHL25, NHX2, NHX6, NIC2,
NIC3, NIK1, NIMIN1, NIP1;2, nMAT1, NMT1, NOXY2, NPC4, NPGR1, NRPB6B, NRPD1A, NRPD1B, NRPD7, NRT1.1, NRT1.7, NSP3, NTL, NTL9, NTMC2T2.1, NTMC2T6.2, NUDT10, NUDT11, NUDT22, NUDT8, OBP4,
OCT1, OFP17, OFP3, OFP4, OLEO2, OPR2, OPT5, OPT9, ORC1B, ORG1, ORP3B, ORP4B, OTP86, OVA5, OZF2, P1R1, p24beta2, PAB1, PAB6, PAH1, PAL1, PAL4, PAM68, PAO2, PAP1,
PAP17, PAP28, PAP6, PAR1, PARC6, PBL1, PCAP1, PCB2, PD1, PDE135, PDE247, PDE318, PDE337, PDE345, PDF2.1, PDH-E1 BETA, PDK1, PDLP8, PDS1, PDV2, PDX1.2, PE11, PEN1, PEPC1, PERK11,
PERK14, PERK4, PERK6, PEX10, PEX11D, PEX12, PEX3, PFK7, PFT1, PGAZAT, PGSIP3, PHB5, PHB7, PHOT1, PHS1, PHT1;1, PHV, PHYLLO, PI, PIF7, PIMT2, PIN1, PIPK11, PIRL3, PIRL5,
PK3, PKS1, PKT4, PLA2-GAMMA, PLDALPHA3, PLIM2b, PLL5, PLP1, PLT2, PMT1, PNC1, PnsL1, POP2, POR C, PP2-A13, PP2-B10, PP2-B5, PP2-B6, PP2C5, PPa5, PPOX, PPR336, PQL3, PRA1.A3, PRA7,
PRA8, PRB1, PREP1, PRK, PRK5, PRMT10, PRMT6, PROPEP5, PRS2, PRXCA, PSAH2, PSB28, PSBO2, PSBX, PSD2, PSF2, PSRP6, PTAC16, PTEN1, PTR5, PUB15, PUM22, PUP1, PUP3, PUP6,
PUR7, PUT1, PWD, PYD4, PYL3, PYL7, PYR6, QQS, QUA1, RAB8C, RABA1g, RABB1a, RABE1c, RABG1, RAD5, RALFL19, RALFL20, RALFL5, RBL4, RBOHB, RBP45B, RCAR1, RCF3, RCI2A, RD19,
RD2, RDM4, RECA3, REM22, RER1B, REV3, RFC1, RFL1, RGLG4, RGP3, RGXT2, RHB1A, RHL41, RHS16, RIC3, RIC5, RK1, RK3, RKD4, RL5, RLM1, RLM3, RLP20, RLP23, RLP27,
RLP30, RLP36, RLP38, RLP40, RLP47, RLP48, RLP50, RLP54, RLP55, RMA1, RNS1, ROD1, ROP1, ROPGAP3, ROPGEF1, ROPGEF10, ROPGEF7, ROPGEF9, RPD1, RPL, RPL18, RPN12b, RPS15, RPS17, RPS5,
RR16, RR17, RR18, RR20, RRP41, RSW10, RTFL10, RTFL6, RTFL8, RTFL9, RTL3, RTM3, RWA1, S6K2, SAE1A, SAG12, SAL2, SAP10, SAP7, SARA1A, SAUR20, SAUR28, SAUR29, SBP2, SBTI1.1,
SCAMP4, SCE1, SCL1, SCP2, scpl20, scpl28, scpl36, scpl44, SCPL7, SCRL23, SCRL27, SDG21, SDG40, SDH1-2, SDP1, SDP1-LIKE, SDR4, SEC, SEC15A, SEF, SERAT2;1, SGR2, SHB1, SHD, SHH1,
SHM7, SHN1, SIP1, SIP4, SK10, SK13, SK21, SK42, SK5, SK6, SK9, SKIP1, SKIP3, SKL1, sks10, sks14, sks8, SLAH1, SLK2, SMAP2, SMB, SmD3, SNL1, SNL6, SNRK2-8,
SNRK2.5, SNRK2.7, SOT12, SP1L5, SPK1, SPL5, SPP1, SPP2, SPPA, SPPL2, SPPL5, SPS3F, SQD2, SQS2, SRD2, SRF4, SRF7, SRO1, SRO5, SRP2, SSL1, STN7, STO, STP4, STP6,
SUMO1, SUT4, SVL4, SVR7, SWEET2, SWEETIE, SWN, SYD, SYP112, SYP131, SYTD, TAF11b, TAP38, TAPX, TASIR-ARF, TBL11, TBP1, TCH2, TCH4, TDX, TED4, TEL2, TEM1, TET13, TET14,
TGA9, TGG2, TH1, THFS, THH1, THIC, THO1, THO7, TIL, TIM17-1, TIM23-3, TIM44-2, TIR1, TK1a, TO1, TOPP9, TOZ, TPI, TPPG, TPR12, TPR2, TPS02, TPS10, TPX1, TRFL1,
TRFL4, TRH1, TRM13, TRM23, TRM3, TRM31, TRN2, TRP1, TRXF2, TSD2, TT1, TTG2, TTL4, TUB4, TUB6, TY1, U1A, U2.3, U2B'', U3D, U6-29, UAH, UBC29, UBC32, UBC5,
UBP1, UBP11, UBP14, UBP18, UBQ10, UBQ11, UCP3, UGD2, UGE5, UGLYAH, UGT73B4, UGT73C2, UGT73C6, UGT74B1, UGT76C1, UGT76D1, UGT76E12, UGT85A4, UGT87A2, UGT89B1, UKL3, UKL5, UMAMIT20, UMAMIT21, UMAMIT24,
UMAMIT32, UMAMIT33, UMAMIT36, UMAMIT42, UNE14, UNE18, UNE9, UPI, UPS1, URH1, URH2, UXS3, UXS5, VAG2, VAR3, VAT1, VDD, VEL1, VFB2, VHA-E3, VIP1, VLN5, VPS15, VPS25, VPS28-2,
VPS34, VPS46.2, VPS9B, VSP1, VSR7, WAG1, WAK2, WAK3, WAK5, WAKL5, WAVE2, WCRKC1, WDL1, WEE1, WIH3, WIN2, WNK1, WNK5, WR3, WRKY25, WRKY26, WRKY29, WRKY49, WRKY75, WRNEXO,
XERO1, XGD1, XIE, XIP1, XLG2, XND1, XTH10, XTH17, XTH18, XTH19, XTH21, XTH24, XTR6, XXT4, XYL4, YKT61, YLS2, YSL2, YSL6, YSL7, YUC10, YUC4, YUC7, YUC8, ZAT11,
ZF2, ZPR1, ZW9
